# ZNF214 (zinc finger protein 214)

Organism: Homo sapiens
Source: ChEA3 tissue library, muscle
Content: genes co-expressed with the factor in samples of this tissue

Co-expressed genes (300):
ZNF217, CTD-2325A15.3, DBR1, PRR23D1, ZNF705EP, ZSCAN4, PRR23D2, ZSCAN5DP, PNP, ZSCAN5C, KDM4E, TRIM49B, RPL7P35, FRG2, GTF2F1, TRIM48, RP11-60C6.5, TRIM53CP, TRIM51, FRG2B, HNRNPCL3, TRIM51HP, RP11-735A19.2, ZNF280A, RFPL4B,
RP11-432M8.11, PRSS58, KLF18, HNRNPCL2, RP11-432M8.8, PRAMEF20, RP11-432M8.13, PRAMEF8, PRAMEF14, TRIM51BP, AC073135.3, FAM90A28P, NLRP4, RP11-321E2.13, AC004870.5, RP11-60C6.6, TRIM51FP, CTC-512J14.5, PRAMEF28P, DUXA, NT5C1B, TRIM43B, TRIM51G, PRAMEF15, RP11-321E2.6,
PRAMEF6, SSU72L4, LEUTX, FRG2EP, RP11-432M8.17, TRIM53BP, PRAMEF5, PRAMEF12, ALYREF, PRAMEF1, MBD3L2, SSU72L5, RP11-56P9.11, RP11-554D14.4, MBD3L5, RP11-432M8.9, KHDC1P1, TRIM51CP, DPPA3, PRELID3BP4, PRAMEF11, TRIM51DP, RP11-60C6.8, ZNF705A, RP11-366M4.19,
FAM90A27P, ZSCAN5B, CTB-25J19.1, RP11-432M8.2, TRIM43, TRIM53AP, HNRNPCL1, RBBP6, PRAMEF10, CCNA1, MBD3L3, SLC34A2, PRAMEF33, PRAMEF22, SPTY2D1, RP11-366M4.8, PRAMEF26, TRIM64B, PRAMEF36P, SSU72L2, TRIM43CP, RFPL2, PRAMEF7, PRAMEF18, NT5C1B-RDH14,
C1DP2, TRIM49C, PRELID3BP6, SNAI1P1, RFPL1, KHDC1L, RP11-265D19.6, PRAMEF9, RP11-123G9.1, RP11-366M4.14, RP11-63E5.1, ZNHIT6, TPRX1, B3GALNT2P1, NEUROG2, TRIM64FP, TRIM64, ZNF679, FAM90A25P, TPRX2, TRIM49D1, ALPG, SIAH1, RP11-440D17.5, CTR9,
PRAMEF25, RP11-321E2.11, DNTT, PRAMEF17, ZNF296, FBXO33, ATP5PBP3, RP11-707M1.9, RP11-257K9.8, TRIM49D2, CTC-360J11.5, FRG2C, PRAMEF27, KRT19P1, PRAMEF2, RP11-321E2.10, NXF1, PRAMEF4, RFPL3S, RP11-107P7.1, PRAMEF13, DEFB119, RP11-506B6.7, TRIM51EP, PRAMEF30P,
STARP1, RP11-219H23.2, C1DP3, TAF4B, RP11-88I21.1, USP29, FOXR1, KLF17, RP11-56P9.4, ODC1, RBMXP4, ZNF705G, AC073135.2, CTD-2132H18.5, HNRNPF, AL008723.1, RP11-471N19.1, PRAMEF32P, ZNF705D, RP11-738O11.9, RP11-321E2.5, ZNF735, AC084121.17, CTC-360J11.6, RP11-313I2.10,
NFYA, CLEC17A, RP11-440D17.1, FAM90A23, RP11-313I2.7, RP11-72M10.5, RP11-1217F2.22, FAM90A2P, SPANXN3, RP11-432M8.19, TRIM49, RP11-360K13.2, AVPI1, SRSF8, FRG2FP, FAM90A10, UBTFL7, C1DP4, ATP5PBP7, CT476828.11, CT476828.22, FAM90A17, SSU72L6, PRAMEF35P, ZIM3,
RP11-351I21.7, RP11-432M8.12, RFPL4A, TRIM64EP, PRELID3BP7, ZNF551, TFIP11, RP11-1236K1.8, RFPL3, MAP2K4P1, FOXO1B, RP11-72M10.8, RP11-357K9.2, RP11-292I17.1, EOMES, RP11-435F17.3, DUXB, BRDTP1, OR2W6P, NECTIN3, INSM1, EIF4A3, PRR20C, TRIM36, PHB1P11,
ELOVL4, USP17L8, RFPL4AL1, FAM218A, BECN2, RP11-432M8.3, CTB-14A14.2, KLHL15, ARC, KATNA1, CTC-287O8.1, RP11-10F11.3, KPNA2, PRR20A, PRR20B, PRR20D, PRR20E, UBTFL1, SPAG11A, AC009237.4, EEF1A1P36, H1-6, OR2B6, UBTFL5, CDKN2AIP,
USP17L7, CKBP1, AL031601.4, FAHD2P1, SPMAP2, AC018892.3, CLP1, RP11-365H23.1, GTF2B, DDIAS, FAM90A13, PRAMEF34P, AC018892.8, UBTFL6, DNAJA1, SOX9, ULBP3, EMBP1, SIRT1, ADPGK, RP11-1195F20.7, SETP21, UTS2, PRAMEF31P, ALG1L15P,
EXOSC10, PTP4A1, ZNF654, AP000648.3, SLC10A4, SNIP1, NUP58P1, KRT8P50, DUSP21, RP11-163O19.16, RP11-72M10.2, PSPN, RBM7, OR10H1, FAM32A, RP11-404J24.1, RP11-432M8.16, SRRT, UBE2FP1, BHLHE22, TRIM60, RNGTT, TRIM64DP, HMGB3P23, GCC1
